Organism: Macaca mulatta
Source: Gene Ontology annotations
Aspect: biological process
Evidence codes: IEA electronic annotation

Genes annotated directly: involved in, IEA (6):
POLR2A POLR3A PRMT5 TTF2 SETX MTERF1

Further genes annotated to more specific terms (23):
- A0A5F7ZIA4
- CAVIN1 (caveolae associated protein 1)
- LOC693756 (RNA polymerase II subunit A C-terminal domain phosphatase SSU72 like protein 2)
- MAZ (MYC associated zinc finger protein)
- MTERF2
- PCF11 (PCF11 cleavage and polyadenylation factor subunit)
- POLR1C (RNA polymerase I and III subunit C)
- POLR1H (RNA polymerase I subunit H)
- POLR2E (RNA polymerase II, I and III subunit E)
- POLR2F (RNA polymerase II, I and III subunit F)
- POLR2H (RNA polymerase II, I and III subunit H)
- POLR3B (RNA polymerase III subunit B)
- POLR3C (RNA polymerase III subunit C)
- POLR3D (RNA polymerase III subunit D)
- POLR3E (RNA polymerase III subunit E)
- POLR3F (RNA polymerase III subunit F)
- POLR3G (RNA polymerase III subunit G)
- POLR3H (RNA polymerase III subunit H)
- POLR3K (RNA polymerase III subunit K)
- SCAF8 (SR-related CTD associated factor 8)
- SSU72 (SSU72 homolog, RNA polymerase II CTD phosphatase)
- TTF1
- XRN2 (5'-3' exoribonuclease 2)

GO term: DNA-templated transcription termination
The completion of transcription: the RNA polymerase pauses, the RNA-DNA hybrid dissociates, followed by the release of the RNA polymerase from its DNA template.
Identifier: GO:0006353
Synonyms: DNA-dependent transcription, termination; DNA-templated transcription, termination; termination of DNA-dependent transcription; termination of transcription, DNA-dependent
Parent terms: is a RNA biosynthetic process; part of DNA-templated transcription
Child terms with annotated genes: termination of RNA polymerase I transcription (3); termination of RNA polymerase II transcription (9); termination of RNA polymerase III transcription (13); termination of mitochondrial transcription (2)
